FADS2
Homo sapiens, miEAA, miRTarBase mature

microRNAs (8):
hsa-let-7b-5p hsa-miR-18a-3p hsa-miR-218-5p hsa-miR-26b-5p hsa-miR-324-3p hsa-miR-335-5p hsa-miR-423-3p hsa-miR-500a-3p
